# MESP2 (mesoderm posterior bHLH transcription factor 2)

Organism: Homo sapiens
Source: ChEA3 tissue library, brain
Content: genes co-expressed with the factor in samples of this tissue

Co-expressed genes (300):
RP11-528A10.2 CTC-463N11.1 PTPN6 ENPP7P12 OR6C66P DDX18P1 ELAPOR2 MIOS NVL CYCSP24 CYP4F22 CDH2 CPLX4 RP11-553E24.1 C3orf86P RPL7P34 CTC-326K19.6 TRIM4 IL13 GAPDHP59 ZNF77 OR7E126P AC159540.14 TRIM66 GGT2P
NKX3-2 AP002962.1 MGA TTC31 MUC21 ANKRD20A11P GGTLC3 FOXO1B PNLIPRP1 FUT2BP RP11-432I13.6 ANXA13 AC109829.1 CCDC169 SLC6A4 ITGA2B FLJ42102 FAM107B RPS12P27 ATP5F1AP10 CTD-2571E19.3 SPACA7 CTC-559E9.6 RP11-147I11.1 IL4I1
RP11-318K12.1 C2CD4A GPR84 NCAPH2 TRIM5 AC079248.1 EGLN3P1 VPS52 FMO1 CCT8 CLCN3P1 RP11-182N22.7 AL135787.1 RP5-984P4.1 WNT10A AUNIP RP11-157L3.9 ASCC1 IL40 TAF9B ZNF849P KLF2P4 URAHP AMD1P4 RP11-203I2.2
CALHM1 TUBGCP3 TMCO4 KRT8P13 OR56A5 ZNF486 STAT5A MUC17 ZNF506 SRSF11 STXBP4 RP11-665C16.1 RAD52 C9 PRICKLE3 BBIP1 CTD-2116N17.1 PTGER4 ACOXL FANCD2OS LDLRAD1 RPL32P26 TBL1XR1 AC110754.3 DELEC1
ZMYND15 RCE1 ANKRD7 CTD-2007H13.1 SPATA19 CARD6 NIPA2P5 DUSP5 TXNDC9 NSDHL WDR81 GAPDHP68 HERC2P5 VSIG1 HERC2P8 RDH11 RP11-46A10.8 BMS1P12 WI2-2221J1.1 KRCC1 LCMT1 METTL21EP PLIN5 ENPP7P6 RPL35AP31
AC007562.1 SPINK1 BCRP7 DCX RP4-635E18.9 KLF2P3 HP RP11-526D8.7 RP11-809N8.5 SMARCE1P2 CFP ST8SIA6 EFCAB3 CTB-23I7.3 RP3-425P12.4 ZNF500 SGF29 CD8B2 PLA2G4D RP5-1022E24.6 AL356053.1 SERBP1P2 RORC DDI1 RP11-162I7.2
ILDR1 MAMLD1 TTC9C RPL7 AC073325.2 TEX35 PKD1L2 CHP2 PGM5P4 NBPF19 RP11-726G1.1 ZBTB25 SLC37A2 ACSM2A OVOS2P BSND REL PALMD FANCD2 NOX5 RP11-366M4.17 ADGRE2 PKHD1 IDI2 RP11-749H20.3
CTH CXADRP3 TMEM236 KCNK6 NCKIPSD RP11-56M3.1 BTBD10 LYL1 ANKRD10 TUBAP1 PRDM14 RP11-529J17.3 XXBAC-BCX105G6.12 DRC8 OR12D3 C21orf58 RP1-217P22.2 TIPE1 RP11-384K6.6 LRRC37A2 ABCA17P RP11-129H15.1 UGT2A1 EIF3EP2 CFAP74
UBE2V1P8 SLFN12L LILRA2 RP11-568K15.1 ACE KIF14 RP11-177B4.1 CLEC17A ATP8B3 PRAMEF1 POGLUT1 GAPDHP38 RP11-420O16.2 TMEM232 SYNE3 GRM6 BCAS4 C10orf105 SLC23A1 DNAJC16 RAB4B-EGLN2 CSF3R MMADHC LIX1 CTD-2206N4.4
G6PC2 ERVV-1 RP11-746P2.5 LDHAL6A CTC-535M15.1 XKR5 TECRL TTC39A ACOT1 RP11-173M1.5 CC2D2B GGT1 AC004076.7 PDZPH1P GAB3 CLPSL1 SLC9B1 DOCK8 CHRNA7 ZNF875 PHF20 MCOLN3 ZNF826P UNC13D FLT3LG
AC016700.6 MORF4L1 AP5S1 TM4SF20 ZNF417 MYOZ3 FBXO48 RP11-673C5.1 TLK1 RP11-108A14.2 TMPRSS11B CCNG1P1 RNASEL DNAJC22 SPATA31A6 RP11-381O7.3 NOXO1 SUCLG2P4 CENPVL1 RP11-141O19.1 IL12B CTD-2193P3.1 RP11-849H4.2 OR5D18 VAT1
IL19 SLC26A3 OR14K1 CNOT6LP1 TCF23 DIAPH3 SLC4A7 HIGD1AP17 ERO1A EOMES HLA-F AC008565.1 RP11-462B18.1 SYK LRRC43 RP1-76C18.1 GCSAML UBE2T LHX2 S1PR3 WFDC8 RP3-486I3.4 GEN1 TNFRSF9 RP11-216P16.6
